Gene set: GOBP_NEGATIVE_REGULATION_OF_TRANSFORMING_GROWTH_FACTOR_BETA_PRODUCTION
Species: Homo sapiens
Database: MSigDB 2026.2.Hs, GO biological process
Description: negative regulation of transforming growth factor beta production
Exact source: GO:0071635

Members (13):
CD24, FBLN1, FN1, FURIN, GATA6, IL13, IL37, KLF15, LAPTM4B, LILRB1, SMAD3, TSKU, TYROBP
